# positive regulation of synaptic transmission, GABAergic

Organism: Xenopus tropicalis
Source: Gene Ontology annotations
Aspect: biological process
Evidence codes: IBA biological aspect of ancestor

Any process that activates, maintains or increases the frequency, rate or extent of GABAergic synaptic transmission, the process of communication from a neuron to another neuron across a synapse using the neurotransmitter gamma-aminobutyric acid (GABA).

Genes annotated directly (1):
- nalcn (sodium leak channel, non selective): involved in, IBA

Identifier: GO:0032230
Synonyms: up regulation of synaptic transmission, GABAergic; up-regulation of synaptic transmission, GABAergic; upregulation of synaptic transmission, GABAergic
Parent terms: is a regulation of synaptic transmission, GABAergic; is a positive regulation of synaptic transmission
Regulates: positively regulates synaptic transmission, GABAergic
